Organism: Mus musculus
Source: Mouse Genome Informatics, Mammalian Phenotype annotations of single-gene genotypes

Genes whose perturbation gives this phenotype (2):
- Bcl11b (B cell leukemia/lymphoma 11B): Bcl11b<tm1.2Leid>/Bcl11b<tm1.2Leid> PMID:19251658
- Irx1 (Iroquois homeobox 1): Irx1<tm1(KOMP)Vlcg>/Irx1<tm1(KOMP)Vlcg> PMID:28746823

Phenotype: abnormal outer dental epithelium morphology
any structural anomaly of the layer of cuboidal cells located on the periphery of the enamel organ in a developing tooth; this layer is first seen during the bell stage
Identifier: MP:0030518
Synonyms: abnormal external dental epithelium morphology; abnormal external enamel epithelium morphology; abnormal outer enamel epithelium morphology
Parent terms: is a abnormal dental epithelium morphology
